Gene list: GOBP_REGULATION_OF_MITOCHONDRION_ORGANIZATION
Species: Homo sapiens
Database: MSigDB 2026.2.Hs, GO biological process
Description: regulation of mitochondrion organization
Exact source: GO:0010821

Members (113):
- ATP13A2 (ATPase cation transporting 13A2)
- MAPT (microtubule associated protein tau)
- PYCARD (PYD and CARD domain containing)
- DDHD1 (DDHD domain containing 1)
- IRGM (immunity related GTPase M)
- HGF (hepatocyte growth factor)
- SIRT7 (sirtuin 7)
- SLC30A9 (solute carrier family 30 member 9)
- PISD (phosphatidylserine decarboxylase)
- MTCH2 (mitochondrial carrier 2)
- MSTO1 (misato mitochondrial distribution and morphology regulator 1)
- GPX1 (glutathione peroxidase 1)
- SPIRE1 (spire type actin nucleation factor 1)
- MPV17L (MPV17 mitochondrial inner membrane protein like)
- IFI6 (interferon alpha inducible protein 6)
- PRMT6 (protein arginine methyltransferase 6)
- DNM1L (dynamin 1L)
- PRKN (parkin RBR E3 ubiquitin protein ligase)
- HUWE1 (HECT, UBA and WWE domain containing E3 ubiquitin protein ligase 1)
- MTFP1 (mitochondrial fission process 1)
- BAD (BCL2 associated agonist of cell death)
- BOK (BCL2 family apoptosis regulator BOK)
- RALA (RAS like proto-oncogene A)
- BCL2L1 (BCL2 like 1)
- SSBP1 (single stranded DNA binding protein 1)
- BNIP3 (BCL2 interacting protein 3)
- YME1L1 (YME1 like 1 ATPase)
- MMP9 (matrix metallopeptidase 9)
- EP300 (EP300 lysine acetyltransferase)
- GZMK (granzyme K)
- PID1 (phosphotyrosine interaction domain containing 1)
- DCN (decorin)
- MICU1 (mitochondrial calcium uptake 1)
- GHITM (growth hormone inducible transmembrane protein)
- OPA1 (OPA1 mitochondrial dynamin like GTPase)
- IGF1 (insulin like growth factor 1)
- PMAIP1 (phorbol-12-myristate-13-acetate-induced protein 1)
- AKT3 (AKT serine/threonine kinase 3)
- RHOT1 (ras homolog family member T1)
- SLC25A5 (solute carrier family 25 member 5)
- CASP6 (caspase 6)
- TP53 (tumor protein p53)
- MGARP (mitochondria localized glutamic acid rich protein)
- BBC3 (BCL2 binding component 3)
- STAT2 (signal transducer and activator of transcription 2)
- GPER1 (G protein-coupled estrogen receptor 1)
- PDE2A (phosphodiesterase 2A)
- PRELID1 (PRELI domain containing 1)
- ZNF205 (zinc finger protein 205)
- AURKA (aurora kinase A)
- TNFSF10 (TNF superfamily member 10)
- INF2 (inverted formin 2)
- MIEF1 (mitochondrial elongation factor 1)
- OMA1 (OMA1 zinc metallopeptidase)
- MCU (mitochondrial calcium uniporter)
- TMEM135 (transmembrane protein 135)
- BID (BH3 interacting domain death agonist)
- BAK1 (BCL2 antagonist/killer 1)
- MIEF2 (mitochondrial elongation factor 2)
- PLSCR3 (phospholipid scramblase 3)
- MOAP1 (modulator of apoptosis 1)
- ADCK1 (aarF domain containing kinase 1)
- VPS35 (VPS35 retromer complex component)
- HSPA1A (heat shock protein family A (Hsp70) member 1A)
- RAP1GDS1 (Rap1 GTPase-GDP dissociation stimulator 1)
- C11orf65 (chromosome 11 open reading frame 65)
- PARL (presenilin associated rhomboid like)
- MYO19 (myosin XIX)
- ACAA2 (acetyl-CoA acyltransferase 2)
- PPARG (peroxisome proliferator activated receptor gamma)
- LRRK2 (leucine rich repeat kinase 2)
- PINK1 (PTEN induced kinase 1)
- TRIAP1 (TP53 regulated inhibitor of apoptosis 1)
- GSK3A (glycogen synthase kinase 3 alpha)
- PLAUR (plasminogen activator, urokinase receptor)
- MARCHF5 (membrane associated ring-CH-type finger 5)
- ENDOG (endonuclease G)
- GSK3B (glycogen synthase kinase 3 beta)
- FZD9 (frizzled class receptor 9)
- STOX1 (storkhead box 1)
- MUL1 (mitochondrial E3 ubiquitin protein ligase 1)
- PGAM5 (PGAM family member 5, mitochondrial serine/threonine protein phosphatase)
- MLLT11 (MLLT11 transcription factor 7 cofactor)
- HIP1R (huntingtin interacting protein 1 related)
- SQSTM1 (sequestosome 1)
- GOLPH3 (golgi phosphoprotein 3)
- PLD6 (phospholipase D family member 6)
- BCL2L11 (BCL2 like 11)
- BIK (BCL2 interacting killer)
- BAX (BCL2 associated X, apoptosis regulator)
- BMF (Bcl2 modifying factor)
- VAT1 (vesicle amine transport 1)
- HRK (harakiri, BCL2 interacting protein)
- PPIF (peptidylprolyl isomerase F)
- FXN (frataxin)
- TMEM14A (transmembrane protein 14A)
- FAM162A (family with sequence similarity 162 member A)
- KDR (kinase insert domain receptor)
- CLU (clusterin)
- MFF (mitochondrial fission factor)
- CASP1 (caspase 1)
- SIVA1 (SIVA1 apoptosis inducing factor)
- TMEM102 (transmembrane protein 102)
- RALBP1 (ralA binding protein 1)
- SLC35F6 (solute carrier family 35 member F6)
- TFRC (transferrin receptor)
- MISO1 (mitochondrial inner membrane subdomain organizer 1)
- CYRIB (CYFIP related Rac1 interactor B)
- AKT1 (AKT serine/threonine kinase 1)
- TMX2 (thioredoxin related transmembrane protein 2)
- NOL3 (nucleolar protein 3)
- PSMD10 (proteasome 26S subunit, non-ATPase 10)
- FIS1 (fission, mitochondrial 1)
